Disease: lung non-squamous non-small cell carcinoma
Species: Rattus norvegicus
Database: Alliance of Genome Resources disease annotations
Description: A lung non-small cell carcinoma that is characterized by the lack of evidence of squamous differentiation.
Identifier: DOID:0080521
Synonyms: non- squamous NSCLC
Parent terms: is a lung non-small cell carcinoma
Evidence codes: IEA electronic annotation

Associated genes (1):
- Daxx (death-domain associated protein): marker via orthology, IEA based on DAXX (Hsa)
